GO term: integrin alpha5-beta1 complex
Species: Bos taurus
Database: Gene Ontology annotations
Description: An integrin complex that comprises one alpha5 subunit and one beta1 subunit.
Identifier: GO:0034674
Synonyms: alpha5-beta1 integrin complex; VLA-5 complex
Parent terms: is a integrin complex
Aspect: cellular component
Evidence codes: IBA biological aspect of ancestor; IEA electronic annotation

Genes annotated directly (1):
- ITGA5 (integrin subunit alpha 5): part of, IBA; IEA
